Spectrum_001549
Homo sapiens, DSigDB

Evidence: PubChem bioassay activity

Targets (1):
- STK33 (serine/threonine kinase 33)
